Organism: Mus musculus
Source: miEAA, miRTarBase mature

microRNAs (1):
- mmu-miR-136-5p

microRNA set: Rnf20
